GO term: leukotriene A4 biosynthetic process
Species: Rattus norvegicus
Database: Gene Ontology annotations
Description: The chemical reactions and pathways resulting in the formation of leukotriene A4.
Identifier: GO:1901753
Synonyms: eoxin A4 biosynthesis; leukotriene A4 anabolism; leukotriene A4 biosynthesis; leukotriene A4 formation; leukotriene A4 synthesis; LTA4 biosynthesis
Parent terms: is a leukotriene biosynthetic process; is a long-chain fatty acid biosynthetic process; is a ether biosynthetic process; is a fatty acid derivative biosynthetic process; is a leukotriene A4 metabolic process
Aspect: biological process
Evidence codes: ISO sequence orthology; ISS sequence or structural similarity

Genes annotated directly (1):
- Alox5 (arachidonate 5-lipoxygenase): involved in, ISS; ISO
